# ZNF556 (zinc finger protein 556)

Organism: Homo sapiens
Source: ChEA3 tissue library, hematopoietic
Content: genes co-expressed with the factor in samples of this tissue

Co-expressed genes (300):
DISP2, CTD-2521M24.4, SSTR2, GJC1, FBXO48, OR7D2, CATIP, ZNF414, SULT1C2, SH2D3A, HAMP, HES2, COLEC12, AP006285.1, AP006285.2, CA5A, LASP1NB, RP11-307A17.2, SLITRK2, SCRG1, TMEM184A, FER1L5, PLPP2, TYRO3, KIF6,
NR1I3, TSPAN10, OPA3, CFAP54, SLC71A3P, COL9A1, SLC26A8, CDC20B, SULT1B1, TSLIG3C, USHBP1, IZUMO1, CDKL5, PCDHB1, GSDMB, SLC35E3, PDE4C, GGT6, MOBP, MOGAT3, RIMS2, TIPE3, CHST6, PEX26, CTRC,
ZBTB8B, SHISA9, IGHVII-30-43, CACNA1A, GHR, AC006509.7, CIMIP5, TLCD2, GPR157, CABP4, RP11-804M7.1, TMEM191C, CATSPERG, DRAXIN, DOCK8-AS1, DACT3, CH17-60O17.11, IGHVII-44-2D, FAM177A1, SCIN, SLC13A5, PROSER3, CHDH, RILPL1, AC016712.1,
PRKN, ZNF713, IFT22, PTGIR, ADAMTS4, RP5-961K14.2, AP002962.1, RP4-667H12.4, SPOCD1, DENND2A, GABRA2, TSPY17P, TRIM72, KLF2P4, MSANTD1, RP11-113I24.1, WTIP, SAMD5, SYT12, KCNH6, OR9G2P, ZYG11A, SLC47A1, CLEC3A, CATSPERB,
RP11-286N22.8, SYTL2, C4orf36, TMC4, CTB-147N14.7, PKD1L2, RP5-1193P9.2, HYPK, COQ6, REXO1L1P, IGHVII-62-1, RP11-105L10.1, RP11-17E15.1, AC009947.2, RP11-153F5.2, RP11-529J17.5, INMT, FXYD6P3, RP11-627K11.5, AC005042.1, AC006499.9, AC007322.5, AC008622.1, AC008641.1, AC011380.1,
AC012363.1, AC016734.1, AC018902.1, AC022210.1, AC026449.1, AC055866.1, AC069499.1, AC073130.2, AC091304.1, AC098784.1, AC104581.1, AC105009.1, AC126407.1, AL049872.1, AL138751.1, AL158839.1, AL356135.1, AP001888.1, CR759815.1, CR847794.1, CT476828.15, CT476828.7, CT476828.8, CTD-2031P19.4, GU182354.5,
GU182358.3, HCG19P, IGHD1-1, IGHD1-14, IGHD1-20, IGHD1-26, IGHD1-7, IGHD1OR15-1A, IGHD1OR15-1B, IGHD2-21, IGHD4-11, IGHD4-17, IGHD4-23, IGHD4-4, IGHD4OR15-4A, IGHD4OR15-4B, IGHD5-12, IGHD5-18, IGHD5-24, IGHD5-5, IGHD5OR15-5A, IGHD5OR15-5B, IGHD6-13, IGHD6-19, IGHD6-25,
IGHD6-6, IGHD7-27, IGHV1OR16-2, IGHVIII-22-2, KRT18P53, NMTRS-TGA3-1, RP1-66C13.2, RP11-145M9.2, RP11-157B13.10, RP11-23E10.5, RP11-324E6.8, RP11-395E19.5, RP11-432M8.4, RP11-435I10.6, RP11-467N20.8, RP11-552E4.4, RP6-166C19.17, RP6-166C19.18, RP6-166C19.20, RP6-166C19.23, RPL41P5, TRBD1, TRDD1, TRDD2, TRDD3,
TSPY16P, USP9YP22, USP9YP24, WI2-1043J20.1, AC087651.1, GS1-388B5.8, TSPY21P, RP11-483E23.12, RP11-536P16.11, CH17-184J24.5, AC087499.8, AC063956.1, AC063956.2, CTD-2057D4.2, RP11-507A3.1, CT47A6, CH17-223I5.7, TSPY18P, TSPY19P, AC006335.10, RP13-177J6.1, RP13-177J6.2, TRAPPC2P9, ELOCP13, RP1-37N7.7,
CTD-2579N5.4, RP11-42I10.3, CYP3A137P, RP11-485B17.12, KRTAP9-11P, AC010154.2, GU182354.3, AP000351.4, DUX4L12, AC137527.2, RP11-1236K1.11, RP4-608O15.3, RP11-790L1.3, RP11-564H18.1, KRTAP5-14P, AL135842.1, RP1-202I21.3, AGPAT5P1, RP11-492L8.1, KSR1P1, RP11-568A7.1, RP6-166C19.12, RP6-166C19.13, RP6-166C19.15, RP6-166C19.16,
RP6-166C19.19, RP6-166C19.21, PRAMEF28P, RPS27AP14, REXO1L4P, ADAM29, RP11-932O9.3, SLC25A1P2, RP5-1014O16.9, RP11-1437A8.7, RP11-23E10.7, RP1-232L24.5, RP11-160K17.1, RP11-373F14.2, FBXO27, TCF23, AC007557.5, GU182353.5, ELOCP5, AC008914.1, PLA2G12AP2, RP11-700E23.3, RP1-138A5.2, RP11-657G5.2, RP11-167H9.1,
GU182355.5, ELOCP4, RP11-726G23.8, RP11-468N14.7, RP5-901A4.5, CTD-2194M22.1, SLC29A4, RP1-107N3.2, RP11-144A16.4, RP1-209B9.2, TRUB2, RP11-75A5.1, USP9YP8, RP11-450H5.4, AC004386.3, GU182352.6, ECHDC2, MTND5P22, RP11-521D12.4, RP11-475F14.1, RP11-468N14.8, RP3-393B19.1, SCN3B, TSPY23P, SYNPO2L
